Transcription factor: HOXA5 (homeobox A5)
Species: Homo sapiens
Database: ChEA3 tissue library, muscle
Content: genes co-expressed with the factor in samples of this tissue

Co-expressed genes (300):
BARHL2, ZIC5, RADX, SPDYC, RP6-24A23.6, IRS4, NKX2-1, ZIC2, RPS2, FOXG1, MNX1, FOXB1, PRR14, SFTA3, CRYGD, MAP7D2, CKMT1B, NKX2-8, CBY2, FOXC1, PDX1, GSTM3P1, HOXD13, FOXRED2, NKX2-2,
ZNF703, DMBX1, PRSS30P, H2BW1, GLA, EXO1, RP11-819M15.2, RP5-862P8.2, SCML1, CDC7, DLX4, FANCD2, HMX2, PARP1, CKMT1A, EEF1G, CD19, P2RX2, USP1, RP11-746P2.3, H1-0, RHBDL3, CSNK1E, SLAIN1, RPA2,
PLAC1, UTF1, RFC5, RPL29, NKX2-4, RP11-599J14.2, AP000936.1, TP73, FANCI, NUP210, CARMIL3, UPF3B, ALG6, RPS4X, RFC2, LARGE2, EN2, HEY1, HMX1, ZNF768, PMAIP1, ZNF503, MZT1, RBM11, CDT1,
MAGEB2, PRDM13, SPINK2, HOXA9, DHFR, NMU, CDC25A, SMOC1, PYCR2, BEX5, HMGN2, GFI1, HOXD10, ZBTB33, NCAPG2, GLO1, BLM, E2F2, HOXA3, RPRD1A, FANCA, EMD, CAMKV, MGME1, E2F6P4,
RCCD1, SP9, YWHAE, ASF1B, DDX12P, ERO1B, RP11-22B23.1, LBR, SLC25A35, RNF138, RPA1, MOSPD1, RPL8, RPL7A, NUP62CL, RNASEH2A, ZIC3, CALCB, FLT4, PTGES3, MYBL2, ZBED10P, GTPBP3, GLDC, RHOXF1P3,
GPS2P1, GLB1L2, MYT1, PYGL, COCH, RFC3, DTL, SERBP1, ADCK2, MAPK8IP2, RPL4, RAD54L, NEMP1, CDC45, OTX1, DCLRE1A, EME1, SCML2, UBB, ATF4, HPRT1, ISL2, SHISA8, AC007919.18, DDX11,
C1orf35, KLRG2, NKRF, SEPHS2, FIGNL1, RRP1B, HMGN2P31, SLC27A2, SMC1A, GRID2IP, ZWINT, PAX6, MMD2, SNX5, MCM4, NCAPH2, HOXB9, NUP205, CDK2, FBXL3, NCAPD3, SRP9, UBA2, RECQL4, RPL39,
WRAP73, HOXB6, ACAD11, BCOR, USP21, NUSAP1, ARRB2, ZNF689, SYNGR4, MAGEB18, EIF1AX, PRPS1, ANKRD34B, CCDC117, KIF22, TCF19, BRCA1, HDAC1, CYP4F22, RPL36A, BORA, GPRASP2, HAUS6, PAX9, GRK6,
RP11-345F18.1, RP11-659G9.1, CASP2, CHTF18, MTHFD1, ARF1, HOXC4, MAP7, PRIM1, FGF19, RAD51AP1, PKN3, PCNA, POU4F1, DACH1, POU3F3, HMGN2P6, RDM1, RRM1, GEMIN4, PPP1R8, MAD2L1, MCM2, TMED4, VHL,
CKS1BP3, CRYGFP, FGF17, PRELID1P1, RP11-137J7.3, CDC6, BAP1, RAB6D, NUP133, RNF40, PRC1, SMIM45, LMX1B, BEND4, SOWAHA, RP11-889L3.4, TROAP, LIG1, RUNDC3B, FAAHP1, PHF8, TIMELESS, CMTM8, C9orf40, SNX10,
RP11-423H2.1, POU3F2, DSN1, RBBP7, CTD-2021A8.2, KCNB2, BRD7, RRM2P3, FEN1, DEK, MCM7, GPR180, AC091654.7, TCOF1, MCM10, INTS14, PARP2, SLC18B1, IQGAP3, FANCG, C1QBP, EMX1, PKMYT1, HOXA11, ARPIN,
EI24, CHAF1A, NCAPH, ERCC3, CDKN2C, DARS2, FUZ, SEPTIN3, TICRR, RUMY4, AD000091.3, TRABD, MAGEA2, OLIG2, HASPIN, ERCC6L, DMRT3, GUSB, CEBPG, POMGNT2, VBP1, DEPDC1, RP11-196I18.3, CDCA5, MIS18A
